embryonic digestive tract morphogenesis (GO:0048557)
Mus musculus, miEAA, GO Annotations indirect mature

microRNAs (59):
mmu-miR-1192 mmu-miR-124-3p mmu-miR-1264-3p mmu-miR-126a-5p mmu-miR-142a-5p mmu-miR-155-5p mmu-miR-17-5p mmu-miR-181a-5p mmu-miR-185-5p mmu-miR-1912-3p mmu-miR-1943-5p mmu-miR-1a-3p mmu-miR-204-5p mmu-miR-206-3p mmu-miR-20a-5p mmu-miR-210-3p mmu-miR-219a-5p mmu-miR-223-3p mmu-miR-24-3p mmu-miR-27a-3p mmu-miR-27b-3p mmu-miR-3062-5p mmu-miR-30e-5p mmu-miR-31-5p mmu-miR-335-3p
mmu-miR-338-3p mmu-miR-340-5p mmu-miR-344d-3p mmu-miR-344e-3p mmu-miR-3473a mmu-miR-362-5p mmu-miR-369-3p mmu-miR-374b-5p mmu-miR-3963 mmu-miR-410-3p mmu-miR-425-5p mmu-miR-466b-3p mmu-miR-466c-3p mmu-miR-466f-3p mmu-miR-466l-3p mmu-miR-466p-3p mmu-miR-467f mmu-miR-491-5p mmu-miR-494-3p mmu-miR-495-3p mmu-miR-539-5p mmu-miR-653-5p mmu-miR-669a-3-3p mmu-miR-669a-3p mmu-miR-669f-3p
mmu-miR-669o-3p mmu-miR-673-5p mmu-miR-687 mmu-miR-703 mmu-miR-741-3p mmu-miR-758-3p mmu-miR-802-5p mmu-miR-882 mmu-miR-92a-3p
